Organism: Drosophila melanogaster
Source: FlyBase metabolic pathways

Members (3):
- Dpm3 (Dolichyl-phosphate mannosyltransferase subunit 3)
- Dpm2 (Dolichyl-phosphate mannosyltransferase subunit 2)
- Dpm1 (Dolichyl-phosphate mannosyltransferase subunit 1)

Pathway: Dolichyl-phosphate mannose biosynthesis (DOLMAN)
Identifier: FBgg0002120
Parent terms: subgroup of Glycoconjugate metabolism (GLYCJM)
